Organism: Bos taurus
Source: Gene Ontology annotations
Aspect: biological process
Evidence codes: IBA biological aspect of ancestor; IEA electronic annotation

Genes annotated directly (1):
- UBLCP1 (ubiquitin like domain containing CTD phosphatase 1): involved in, IEA; IBA

GO term: regulation of proteasome assembly
Any process that modulates the rate, frequency, or extent of the aggregation, arrangement and bonding together of a mature, active proteasome complex.
Identifier: GO:0090364
Parent terms: is a regulation of protein-containing complex assembly
Regulates: regulates proteasome assembly
